# 4,5,6,7-Tetrahydro-1H-indazole-3-carboxylic acid

Organism: Homo sapiens
Source: DSigDB
Evidence: ChEMBL activity

Targets (2):
- KDM4A (lysine demethylase 4A): Potency 25118.9 nM
- BAZ2B (bromodomain adjacent to zinc finger domain 2B): Potency 56234.1 nM
